Organism: Homo sapiens
Source: miEAA, miRTarBase mature

microRNAs (22):
hsa-miR-15a-5p, hsa-miR-15b-5p, hsa-miR-16-5p, hsa-miR-195-5p, hsa-miR-204-5p, hsa-miR-211-5p, hsa-miR-212-5p, hsa-miR-3124-3p, hsa-miR-3189-3p, hsa-miR-383-3p, hsa-miR-424-5p, hsa-miR-4755-5p, hsa-miR-497-5p, hsa-miR-5006-3p, hsa-miR-502-5p, hsa-miR-521, hsa-miR-623, hsa-miR-647, hsa-miR-6792-5p, hsa-miR-6832-3p, hsa-miR-6838-5p, hsa-miR-6842-3p

microRNA set: KLHL40
